microRNA set: NONHSAG018767
Species: Homo sapiens
Database: miEAA, NPInter mature

microRNAs (51):
hsa-miR-106a-3p, hsa-miR-106b-3p, hsa-miR-125a-3p, hsa-miR-125b-5p, hsa-miR-1271-3p, hsa-miR-129-5p, hsa-miR-130a-3p, hsa-miR-142-3p, hsa-miR-154-3p, hsa-miR-16-1-3p, hsa-miR-181b-3p, hsa-miR-186-3p, hsa-miR-20b-3p, hsa-miR-212-5p, hsa-miR-214-5p, hsa-miR-216a-3p, hsa-miR-23a-3p, hsa-miR-23b-3p, hsa-miR-23c, hsa-miR-28-3p, hsa-miR-299-3p, hsa-miR-3139, hsa-miR-323a-3p, hsa-miR-330-3p, hsa-miR-331-3p,
hsa-miR-335-3p, hsa-miR-33a-3p, hsa-miR-33b-3p, hsa-miR-342-3p, hsa-miR-361-3p, hsa-miR-371a-3p, hsa-miR-376c-3p, hsa-miR-381-3p, hsa-miR-425-5p, hsa-miR-4262, hsa-miR-4319, hsa-miR-452-3p, hsa-miR-4782-5p, hsa-miR-491-3p, hsa-miR-494-3p, hsa-miR-495-3p, hsa-miR-519d-3p, hsa-miR-526b-3p, hsa-miR-543, hsa-miR-5688, hsa-miR-6835-3p, hsa-miR-7-2-3p, hsa-miR-708-3p, hsa-miR-877-3p, hsa-miR-93-3p,
hsa-miR-96-5p
